Organism: Sus scrofa
Source: Gene Ontology annotations
Aspect: biological process
Evidence codes: IBA biological aspect of ancestor; IEA electronic annotation

Genes annotated directly (2):
- CD19 (CD19 molecule): involved in, IEA
- GAPT (GRB2 binding adaptor protein, transmembrane): involved in, IBA

GO term: B cell proliferation involved in immune response
The expansion of a B cell population by cell division following B cell activation during an immune response.
Identifier: GO:0002322
Parent terms: is a B cell activation involved in immune response; is a B cell proliferation
